GO term: regulation of meiosis I spindle assembly checkpoint
Species: Mus musculus
Database: Gene Ontology annotations
Description: Any process that modulates the frequency, rate or extent of the meiosis I spindle assembly checkpoint.
Identifier: GO:1905325
Parent terms: is a regulation of meiosis I; is a regulation of spindle checkpoint; is a regulation of metaphase/anaphase transition of meiotic cell cycle
Regulates: regulates meiosis I spindle assembly checkpoint signaling
Aspect: biological process
Evidence codes: IMP mutant phenotype

Genes annotated directly (1):
- Zwint (ZW10 interactor): involved in, IMP PMID:26486467
